Organism: Homo sapiens
Source: Enrichr library Rare Diseases AutoRIF ARCHS4 Predictions
Set type: genes associated with a disease
Resource: https://amp.pharm.mssm.edu/geneshot/

Genes (200):
ACSL1, ACTR2, ACTR3, ADAM8, ADAR, ADGRE2, ADGRE5, AOAH, AP5B1, AQP9, ARAP1, ARHGAP27, ARHGAP30, ARHGAP45, ARHGEF11, ARHGEF2, ARRB2, ATP11B, BACH1, BCL3, CCR1, CDC42SE1, CHST11, CHST15, CMTR1,
CNOT1, CORO1A, COTL1, CSF2RB, CSK, CTSS, CYTH1, CYTH4, DDX17, DDX60L, DENND5A, DIAPH1, DNM2, DOCK2, DOCK8, EFHD2, EHBP1L1, EHD1, ELF4, ELL, FBRS, FGR, FMNL1, GBP2, GMIP,
GNA13, GNAI2, GPSM3, GRK2, GRK6, HCK, HCLS1, HLA-A, HLA-B, HLA-E, HTT, IGF2R, IKZF1, IL10RA, IL17RA, IL6R, IQGAP1, ISY1-RAB43, ITGAX, KDM2A, KDM7A, KHNYN, KLF13, LAPTM5, LCP1,
LILRB2, LILRB3, LITAF, LMNB1, LYN, MAN2B1, MAPKAPK2, MBD2, MCL1, MGAT1, MPEG1, MSN, MTPN, MX2, MXD1, MYO1F, MYO1G, MYO9B, N4BP1, NADK, NAMPT, NBEAL2, NCF1, NCF1B, NCF1C,
NCF2, NCKAP1L, NFKB1, NFKB2, NIN, NLRC5, NOD2, NUP153, OGFR, OGFRL1, OSCAR, PACSIN2, PARP14, PATL1, PBX2, PCNX1, PICALM, PIK3AP1, PIK3CD, PIK3R5, PILRA, PLEKHO2, PLXNC1, PPP1R18, PPP6R1,
PPTC7, PREX1, PRKCD, PRMT2IP, PTK2B, PTPRC, PTPRE, PTPRJ, RAB35, RAPGEF1, RASSF2, RASSF5, RELB, RELT, RNF149, RNF169, RNF19B, RNF213, RPS6KA1, SAMD9, SBNO2, SEPTIN9, SH3BP1, SIGLEC9, SLC12A6,
SLC15A3, SLC6A6, SMAP2, SMCR8, SP1, SPI1, SSH2, STAT5B, STAT6, STK4, STK40, STRN, STX11, SUPT6H, TAP1, TATDN2, TCF20, TCIRG1, TEP1, TFEB, TGFB1, THEMIS2, TICAM1, TLN1, TLR1,
TLR2, TLR4, TLR6, TLR8, TMEM127, TNFAIP2, TNFRSF1B, TNIP1, TRAF1, TRAF3, TRAPPC10, TRIM25, TRIP12, UBN1, UPF1, USP12, USP24, VASP, WAS, WDR26, WIPF1, XPO6, ZDHHC18, ZDHHC5, ZNF592

Gene list: Short stature webbed neck heart disease
